Organism: Canis lupus familiaris
Source: Gene Ontology annotations
Aspect: biological process
Evidence codes: IBA biological aspect of ancestor; IEA electronic annotation

Genes annotated directly (3):
- LOC119879134 (diphosphoinositol polyphosphate phosphohydrolase 3-beta): involved in, IEA
- NUDT3 (nudix hydrolase 3): involved in, IBA; IEA
- NUDT4 (nudix hydrolase 4): involved in, IBA; IEA

GO term: diadenosine hexaphosphate catabolic process
The chemical reactions and pathways resulting in the breakdown of diadenosine hexaphosphate.
Identifier: GO:1901909
Synonyms: diadenosine hexaphosphate catabolism; diadenosyl hexaphosphate breakdown; diadenosyl hexaphosphate catabolic process; diadenosyl hexaphosphate catabolism; diadenosyl hexaphosphate degradation
Parent terms: is a diadenosine polyphosphate catabolic process
